# negative regulation of protein-containing complex disassembly (GO:0043242)

Organism: Mus musculus
Source: miEAA, GO Annotations indirect mature

microRNAs (8):
mmu-miR-125b-5p, mmu-miR-19a-3p, mmu-miR-296-3p, mmu-miR-298-5p, mmu-miR-324-3p, mmu-miR-351-5p, mmu-miR-362-5p, mmu-miR-758-3p
